Organism: Rattus norvegicus
Source: Gene Ontology annotations
Aspect: biological process
Evidence codes: IEA electronic annotation; ISO sequence orthology; ISS sequence or structural similarity

Genes annotated directly (2):
- Brf2: involved in, ISS; IEA; ISO
- Dhx36 (DEAH-box helicase 36): involved in, ISS; IEA; ISO

Further genes annotated to more specific terms (26):
- Ar (androgen receptor)
- Baz1b (bromodomain adjacent to zinc finger domain, 1B)
- Bdp1
- Brf1
- Chd8 (chromodomain helicase DNA binding protein 8)
- Ddx21 (DExD-box helicase 21)
- Dek (DEK proto-oncogene)
- Ell
- Ercc6 (ERCC excision repair 6, chromatin remodeling factor)
- Foxa2 (forkhead box A2)
- Ice1 (interactor of little elongation complex ELL subunit 1)
- Ice2 (interactor of little elongation complex ELL subunit 2)
- Inhba (inhibin subunit beta A)
- Maf1
- Mtor (mechanistic target of rapamycin kinase)
- Mybbp1a (MYB binding protein 1a)
- Myo1c (myosin 1C)
- Nab2 (Ngfi-A binding protein 2)
- Prdx5 (peroxiredoxin 5)
- Rptor (regulatory associated protein of MTOR, complex 1)
- Setd5 (SET domain containing 5)
- Sf3b1 (splicing factor 3b, subunit 1)
- Ski (Ski proto-oncogene)
- Smarca5 (SNF2 related chromatin remodeling ATPase 5)
- Tbp (TATA box binding protein)
- Zc3h8 (zinc finger CCCH type containing 8)

GO term: regulation of transcription by RNA polymerase III
Any process that modulates the frequency, rate or extent of transcription mediated by RNA ploymerase III.
Identifier: GO:0006359
Synonyms: regulation of transcription from Pol III promoter; regulation of transcription from RNA polymerase III promoter
Parent terms: is a regulation of DNA-templated transcription
Regulates: regulates transcription by RNA polymerase III
Child terms with annotated genes: negative regulation of transcription by RNA polymerase III (5); positive regulation of transcription by RNA polymerase III (22)
